# peptidyl-lysine monomethylation

Organism: Dictyostelium discoideum
Source: Gene Ontology annotations
Aspect: biological process
Evidence codes: ISS sequence or structural similarity

The methylation of peptidyl-lysine to form peptidyl-N6-methyl-L-lysine.

Genes annotated directly (1):
- DDB_G0270580 (UPF0558 protein): involved in, ISS

Identifier: GO:0018026
Parent terms: is a peptidyl-lysine methylation
